Organism: Xenopus laevis
Source: Gene Ontology annotations
Aspect: molecular function
Evidence codes: IEA electronic annotation

Genes annotated directly: enables, IEA (5):
- pabir3.L (PABIR family member 3 L homeolog)
- pabir3.S (PABIR family member 3 S homelog)
- ppp1r11.S
- ppp1r11.L
- pabir2.L (PABIR family member 2 L homeolog)

GO term: protein serine/threonine phosphatase inhibitor activity
Binds to and stops, prevents or reduces the activity of a serine/threonine protein phosphatase, an enzyme that catalyzes the reaction: protein serine/threonine phosphate + H2O = protein serine/threonine + phosphate.
Identifier: GO:0004865
Parent terms: is a protein phosphatase inhibitor activity
